Disease: middle lobe syndrome
Species: Drosophila melanogaster
Database: Alliance of Genome Resources disease annotations
Description: A lung disease that is defined as a recurrent or chronic collapse of the right middle lobe, right upper lobe or lingula of the lung. It is caused by endobronchial tumour, granulomatous infections, lymphadenopathy, foreign bodies, endobronchial silicotic nodules, inspissated mucus associated with cystic fibrosis or inflammation as a result of an infection.
Identifier: DOID:2810
Synonyms: Brock's syndrome; Brocks Syndrome; Brock Syndrome; middle lobe syndromes
Parent terms: is a syndrome; is a lung disease; is a Pulmonary Atelectasis
Evidence codes: IEA electronic annotation

Associated genes (1):
- salr (spalt-related): implicated via orthology, IEA based on SALL1 (Hsa)
